ZNF804B (zinc finger protein 804B)
Homo sapiens, ChEA3 tissue library, pancreas

Content: genes co-expressed with the factor in samples of this tissue

Co-expressed genes (300):
GABRA4, ADCY8, LRRC7, CUX2, KCND2, GABRA2, SFRP5, AJAP1, MRS2, ARHGAP36, RP11-468N14.6, RP13-644M16.1, GABRB1, OR8S1, WNT2B, GALNT1, AP000438.4, TBX10, RP11-344E13.1, GGTLC1, SRD5A2, SMIM10L2B, PHOX2A, PBX1, HTR1E,
LYPD6, STOML3, OR7L1P, IL1RAP, FSTL1, RP11-959F10.6, PRDM16, DPP3P2, ANKRD1, PTPRG, SNRPCP8, SCUBE3, RPS20P21, DRD5P1, TMCC1, CTNND2, LCT, FTH1P15, OR10G7, ACSM3, RP11-810H18.1, PLEKHM3, CNTNAP2, LNX2, SMIM10L2A,
OR4D5, SLC49A4, MTCO3P38, WWC2, SLC19A3, C19orf84, ADAMTS16, LAYN, EYA4, ANOS1, KRTAP26-1, DEFT1P2, OR6T1, C1orf198, RP11-373D7.1, ADGRL2, DNM1P28, RP11-272P10.3, COL4A5, PCDHB2, SLC2A14, RP11-174O3.1, ALOX15P2, ZDHHC20P4, BAGE2,
ENC1, RP11-424E7.6, CH507-152C13.3, FAM231B, ERP27, CLDN6, LYPD1, GJA8, LRRN2, RASSF9, MEX3A, MYCN, TEX47, FRAS1, FILIP1L, SLC22A8, SIGLEC29P, CER1, OR2T3, SLC22A10, CADM4, LL0XNC01-221F2.2, PLD1, NUDT19P3, PCDHGB4,
CCN2, BPIFA3, SIGLEC21P, BICC1, CLUHP4, FRG2LP, MRPL50P2, AE000660.4, HCN4, KRT77, LPA, EPHB1, TRAV34, USP46, AASS, SINHCAF, OR2B4P, WDR31, LA16C-60G3.8, TUBB8P5, SLC29A4P2, OPN1LW, RP11-597A11.3, LYPD6B, COL4A6,
TRO, RP11-1109M24.15, SLC30A10, UBQLN3, FAM166AP6, VGLL3, CLUHP11, TBC1D28, RP11-548K12.5, DUX4L45, RP5-1128N12.2, CYP11B2, AC005014.5, CCDC144NL, PABPC1P12, DPYSL4, USP17L23, SERTM2, OPN1MW3, AC060834.2, KCNA4, MROH4P, MED15P7, MYBPC3, CKBP1,
COL11A1, DUX4L34, MAPK9, APOC2, ABCC11, RP11-583F24.3, HS3ST5, GAB4, TNFRSF19, REXO1L6P, OLFML3, TUBB8, ZNF646P1, NUP210P1, PRR20A, PRR20B, PRR20D, PRR20E, OR4K3, CICP20, AC079776.6, PCDHA4, MC4R, OR2T5, NPAP1P4,
IL6STP1, ABCB10P1, AC009945.4, TEKTL1, AC105342.1, LPCAT1, SPATA31B1P, S1PR3, NRXN3, GRAMD4P2, TLR12P, MYORG, LRRN1, RP11-350D17.3, CALB1, RP11-432M8.5, OR9G2P, SPATA31E1, BPIFB4, CDKL5, OR2W5, SPATA31D5P, ARF4P4, RP11-486O13.3, ROCK1P1,
BMF, ST3GAL5, ANTXRL, MTCO1P9, OR10U1P, RP11-104C4.2, TCP10L3, BIN2P2, B3GALT1, RP11-536C10.21, RP13-580B18.2, SLC7A15P, DNAJB8, FAM47DP, PLAGL2, RP11-274J2.1, SIAH1P1, POFUT3, FKRP, RP11-285M22.2, CTBP2P3, CDH8, KIN, CACNG3, PRR20C,
RP11-766F14.2, DMRTB1, DLGAP2, ARL10, GOLGA8F, ZSWIM5P2, SPMIP8, OR7E136P, SERPINA13P, DMRTC2, CST9, RP11-51L5.7, NPAP1P6, SLC16A2, GSTM2, USP17L7, SLC6A6P1, SPATA31E2P, MYH10, CFAP221, C16orf78, RP11-432M8.15, CLCNKB, NLGN4X, FOXD4L5,
PRNT, USP17L2, SALL1P1, CT476828.21, CT476828.5, RP11-73B2.3, NXF4, PRAMEF25, RAB11FIP4, LZTS1, SLCO1A2, SLC6A10P, AC136616.1, PRB4, KLF8, POM121L3P, FGF13, TBC1D3P2, GOLGA6D, CCDC8, MOCS1P1, DRC11L, OR2T27, GOT1L1, PPP1R26P2,
USP6, RP11-402K9.1, ST6GALNAC3, RP11-274B18.3, KIR3DL3, GRIN2B, GLDCP1, RP11-554D14.1, RP11-822E23.6, PES1P1, AC008072.1, TBC1D3P5, CDH12, OR10G3, ADAM6, RP11-332P22.2, ZNF670-ZNF695, RP11-231I13.2, OTOG, OR7D4, TMPRSS13, RP11-775L16.1, STK33, GARIN3, SNRPCP18
